MYOD1 (Homo sapiens): relations recorded in MSigDB transcription factor motif sets

MYOD1 controls expression of AAK1; AARS2; AARSD1; ABCB9; ABL2; ABLIM3; ABR; ABTB3; ACAA2; ACADSB; ACAP1; ACOX3; ACSM6; ACTA1; ACTB; ACTN3; ACVR1; ADAM11; ADAM12; ADAMTS5; ADAMTS8; ADAMTSL2; ADCY6; ADGRB2; ADGRL3.
MYOD1 controls expression of ADK; ADRA2C; ADRB1; AFF4; AGAP3; AGBL5; AGO1; AHI1; AICDA; AK9; AKAP12; AKTIP; ALCAM; ALDH1A1; ALG10; ALG6; ALK; ALPK2; AMMECR1; ANAPC10; ANGPT1; ANGPTL7; ANK1; ANK2; ANKHD1.
MYOD1 controls expression of ANKHD1-EIF4EBP3; ANKRD13B; ANKRD17; ANKRD2; ANKRD42; ANP32A; ANXA8; AP1S2; AP4S1; AP5M1; APBB1; APBB2; APOBEC2; APOBEC4; AQP5; ARFGEF1; ARHGAP24; ARHGAP36; ARHGAP44; ARHGAP8; ARHGEF12; ARHGEF2; ARHGEF6; ARID5A; ARL4A.
MYOD1 controls expression of ARL4C; ARL5B; ARL8B; ARMC8; ARPP21; ARRDC3; ASB14; ASB15; ASB2; ASIC2; ATF7IP; ATOH7; ATOH8; ATP1A3; ATP1B1; ATP2A2; ATP5F1B; ATXN7L2; AUTS2; AXIN2; B3GALT2; BACH1; BAHD1; BARX2; BAZ2A.
MYOD1 controls expression of BCAS3; BCAS4; BCL2L1; BCL6B; BCL7A; BCL9; BDNF; BEST3; BEX2; BMP1; BMP6; BMP7; BMPR2; BNC2; BNIP2; BPTF; BRD4; BRINP1; BRSK2; C11orf87; C1GALT1C1; C1QC; C1QTNF2; C1orf210; C22orf31.
MYOD1 controls expression of C2CD2L; C6orf15; C7; CA10; CA7; CABP1; CACNA1H; CACNA2D2; CACNA2D3; CACNB1; CACNB2; CACNB3; CADM1; CADM2; CADPS; CALB1; CALM1; CALM3; CALN1; CALY; CAMK1D; CAMK2A; CAMKK1; CAMKV; CASK.
MYOD1 controls expression of CASKIN2; CASQ1; CAV3; CBFA2T2; CBFA2T3; CBX8; CCAR2; CCDC177; CCDC191; CCDC85B; CCL20; CCL27; CCND2; CCNE2; CCNJL; CCNL2; CD2AP; CD40LG; CD47; CD72; CDC42EP3; CDC42SE1; CDC73; CDH1; CDH10.
MYOD1 controls expression of CDH13; CDH2; CDK2AP1; CDK2AP2; CDK5R2; CDKN1B; CDON; CDYL2; CELA3A; CELA3B; CELF1; CELF3; CELF4; CEP41; CER1; CFL1; CHCHD3; CHD6; CHRD; CHRNB1; CHRND; CHRNE; CHRNG; CIDEB; CITED2.
MYOD1 controls expression of CKM; CLC; CLCN3; CLDN15; CLDN3; CLDN6; CLDN7; CLDN9; CLEC14A; CLIP1; CLSTN2; CLSTN3; CLVS1; CNIH2; CNKSR2; CNNM2; CNTN6; COBL; COL11A2; COL12A1; COL18A1; COL19A1; COL22A1; COL4A3; COL4A4.
MYOD1 controls expression of COL7A1; COL8A1; COQ10A; CORO2A; CPNE1; CPSF7; CRAT; CRB1; CRCT1; CREBBP; CRELD1; CRIP2; CRLF1; CRYZL1; CSDE1; CSF1R; CSMD3; CSNK2A2; CSRNP1; CTAGE4; CTR9; CTSG; CUEDC1; CXCL14; CXCR5.
MYOD1 controls expression of CYFIP2; CYLD; CYP1A1; CYP26A1; CYSTM1; CYTH3; DAB2IP; DACT1; DALRD3; DARS1; DBNDD1; DCAF1; DCAF17; DCHS2; DCLK2; DCLRE1C; DCT; DDAH2; DDIT4; DDIT4L; DEF6; DENND1B; DEPTOR; DES; DGCR2.
MYOD1 controls expression of DGKD; DIDO1; DLG2; DLL1; DLL3; DLL4; DMD; DMPK; DMXL1; DNAJC11; DNAJC17; DNHD1; DNM3; DNMT3A; DOC2A; DOC2B; DOCK6; DOK7; DPCD; DPF3; DPYSL5; DRP2; DSCAM; DSCAML1; DST.
MYOD1 controls expression of DUSP4; DVL3; E2F1; EDA; EDC4; EDF1; EEF1A1; EFNA1; EGLN1; EGR1; EGR2; EHD1; EIF2B3; EIF4A2; EIF4ENIF1; EIF4G2; ELAPOR1; ELAVL2; ELAVL3; ELAVL4; ELF4; ELL3; ELMO1; ELOVL1; ELP4.
MYOD1 controls expression of EML1; EML5; EMX1; ENO3; ENOPH1; ENOX1; ENPP5; ENTREP3; EP300; EPB41L4A; EPB41L4B; EPCIP; EPDR1; EPHA2; EPHB2; EPHB6; EPOR; ERBB3; ERBB4; ERF; ERLIN2; ERP27; ERRFI1; ESCO1; ESRP2.
MYOD1 controls expression of ETF1; ETV1; EXOC5; EXOC6; EXOSC3; EYA1; EZH2; FA2H; FABP3; FAM107B; FAM53C; FBLIM1; FBRS; FBXO32; FBXW11; FCER1A; FCGBP; FCMR; FCRLA; FCRLB; FES; FEZF2; FGD2; FGF11; FGF12.
MYOD1 controls expression of FGF13; FGF17; FGF9; FGFR1; FGR; FHL3; FHOD1; FIG4; FLRT3; FMNL1; FMR1; FNDC5; FNDC7; FOS; FOSL2; FOXI1; FOXP2; FOXP4; FRMD4A; FRMD6; FRMPD1; FSCN2; FUT8; FYN; FZD5.
MYOD1 controls expression of FZD9; GAB2; GABRA3; GABRQ; GADD45G; GAL3ST3; GALNT17; GALNT2; GALR1; GALR3; GAPDH; GARIN1B; GARRE1; GATA1; GATA2; GATA3; GCK; GCNT3; GDPD2; GFAP; GFI1; GFRA1; GGN; GGNBP2; GHDC.
MYOD1 controls expression of GIGYF2; GIT1; GJA1; GJA4; GJA5; GK; GMIP; GMPR; GNAS; GNB3; GNG8; GNL3; GNL3LP1; GOLPH3L; GPD1; GPD1L; GPHN; GPR158; GPR162; GPR173; GPR37; GPR37L1; GPR52; GPR62; GRB2.
MYOD1 controls expression of GRB7; GRHL3; GRID2; GRIK3; GRIK5; GRIN1; GRIN2D; GRK5; GRK6; GSE1; GSK3B; GSTT4; GTDC1; GUCY1A1; H2AZ1; HBEGF; HCRTR1; HDAC11; HDAC9; HDGF; HEBP1; HES6; HESX1; HEXIM1; HEYL.
MYOD1 controls expression of HHATL; HHEX; HID1; HIF3A; HIRA; HIVEP3; HJV; HLA-DRB1; HLA-DRB4; HLA-DRB5; HMBOX1; HMGA1; HMGN2; HMGN2P46; HMHB1; HNRNPDL; HOXA10; HOXA2; HOXA3; HOXA5; HOXA6; HOXA7; HOXB7; HOXC12; HOXD3.
MYOD1 controls expression of HPCA; HPSE2; HR; HRH3; HS6ST3; HSD11B2; HSD17B8; HSD3B7; HSP90AB1; HSPA5; HSPA9; HSPB6; HTN1; HTR2C; HTR7; HYAL2; HYCC1; ID1; IDH2; IGF1; IGF1R; IGF2; IGF2-AS; IGF2BP1; IGFBP3.
MYOD1 controls expression of IGFBP5; IGFBP6; IGSF8; IKZF2; IKZF5; IL10; IL17B; IL34; IMMP1L; IMPDH1; INHA; INSRR; INTS9; INVS; IPO13; IQSEC1; IRX4; IRX5; IRX6; ISL1; ITGA11; ITGA2; ITGA3; ITGA7; ITGB1BP2.
MYOD1 controls expression of ITGB4; ITPR2; ITPR3; ITSN1; JADE1; JAG1; JAKMIP2; JAZF1; JMJD1C; JPT1; JSRP1; KANSL1L; KAZALD1; KCNA4; KCNB1; KCND2; KCND3; KCNE5; KCNH2; KCNH5; KCNIP2; KCNIP3; KCNJ2; KCNK12; KCNK16.
MYOD1 controls expression of KCNN2; KCNN3; KCNQ1; KCNQ1DN; KCNQ4; KCNQ5; KCNS3; KDM4C; KIF13B; KIF1B; KIF5B; KIF9; KIRREL2; KLF10; KLF12; KLF13; KLHDC7A; KLHL18; KLHL40; KLHL41; KLK1; KLK4; KMT2A; KMT2E; KNCN.
MYOD1 controls expression of KRT19; KRT2; KRT25; KRT8; KRTCAP2; KTN1; L1CAM; L3MBTL2; LAMA5; LAMC2; LARP1B; LBX1; LCE5A; LCN9; LDB1; LDB3; LEF1; LEP; LGALS1; LHFPL2; LHX1; LHX3; LIMA1; LIN28A; LINC00472.
MYOD1 controls expression of LINC01565; LINC02908; LINC03124; LMAN2L; LMO3; LMO4; LNX1; LONRF3; LORICRIN; LRAT; LRFN5; LRMDA; LRP5; LRRC3B; LRRC8C; LRRN1; LRRN3; LRRTM3; LSR; LTB4R2; LUC7L; LUC7L3; LURAP1L; LVRN; LYL1.
MYOD1 controls expression of LYPD1; LYSMD2; MAGED1; MAGI1; MAMSTR; MANEAL; MANSC1; MAP1A; MAP3K13; MAP3K5; MAP7; MASP1; MBD6; MBNL1; MBNL2; MCAM; MCHR1; MDGA1; MED8; MEF2D; MEGF10; MEGF8; METTL8; MFAP2; MFNG.
MYOD1 controls expression of MFSD13A; MGAT1; MID2; MINK1; MIR17HG; MIR22HG; MLIP; MLLT11; MLLT6; MLYCD; MMP11; MMP15; MORC4; MORF4L2; MOSPD1; MPP2; MPPED2; MPRIP; MRPL40; MRPS6; MSANTD2; MSS51; MT1E; MT3; MTUS1.
MYOD1 controls expression of MTX1; MUSK; MXD4; MYBPH; MYC; MYCBP; MYCL; MYCLP1; MYCT1; MYH10; MYH13; MYH3; MYL11; MYL6B; MYLK2; MYO18A; MYO19; MYO1E; MYO7A; MYOM3; MYOT; MYOZ3; MYT1; NAA15; NADK2.
MYOD1 controls expression of NAGLU; NAPEPLD; NBEA; NBEAL1; NBL1; NCAM1; NCDN; NCKAP5; NCKIPSD; NDNF; NDRG4; NDST4; NDUFA4; NDUFB8; NEB; NEBL; NECTIN4; NEDD4L; NEFH; NEGR1; NEURL1; NEUROD1; NEUROD6; NEUROG2; NEXN-AS1.
MYOD1 controls expression of NFATC4; NGF; NHLH1; NHLH2; NKAIN2; NKAIN4; NKX2-1; NKX6-2; NLGN2; NLK; NNAT; NOL4; NOL4L; NOL9; NOTCH1; NOVA1; NPEPPS; NPPC; NR1H3; NR2E1; NR2F2; NR4A1; NRAS; NRF1; NRG1.
MYOD1 controls expression of NRGN; NRK; NRXN2; NRXN3; NSG2; NTN4; NTRK2; NTRK3; NUDT21; NUMBL; NUP88; ODC1; OGFOD2; OMG; OPCML; OSR1; OTP; OVOL1; OXR1; P3H3; PABPC5; PACSIN3; PADI4; PAFAH1B1; PAK2.
MYOD1 controls expression of PAK3; PAM; PARD3B; PARP8; PAX1; PAX9; PBRM1; PCBP4; PCDH1; PCDH12; PCDH15; PCDH9; PCF11; PCGF1; PCM1; PCSK1N; PCSK2; PCSK4; PDAP1; PDE7A; PDGFB; PEG10; PELI2; PER1; PGF.
MYOD1 controls expression of PGM5; PHACTR3; PHF21A; PICALM; PIGW; PIM2; PITX3; PKD2L1; PKN1; PKP4; PLAGL2; PLCB1; PLCB3; PLEC; PLEKHA4; PLEKHA6; PLEKHH3; PLN; PLPP7; PLPPR1; PLXNC1; PNLIPRP2; PNMA1; PNPLA2; POFUT1.
MYOD1 controls expression of POLD4; POLL; POLR1D; POLR3GL; POMZP3; POU2F1; POU3F3; POU4F3; PPARA; PPARGC1A; PPARGC1B; PPIF; PPM1A; PPM1J; PPP1CA; PPP1R14C; PPP1R16B; PPP1R17; PPP2R2B; PPP2R3A; PPP2R5B; PPP3CA; PPP3CB; PPP4R3B; PPP4R4.
MYOD1 controls expression of PRDM1; PRDM13; PRDM16; PRELP; PREX2; PRICKLE1; PRKACA; PRKACG; PRKAG1; PRKAG2; PRKCB; PRKCG; PRKCQ; PRMT3; PRMT8; PROX1; PRPF38B; PRPH; PRR11; PRR7; PRSS12; PSD; PSEN1; PSIP1; PSMC3IP.
MYOD1 controls expression of PSMD3; PSTPIP1; PTCHD1; PTH1R; PTK2B; PTK7; PTPA; PTPRJ; PTPRK; PUM3; PURA; PWWP3A; PYY; QTRT2; RAB26; RAB33A; RAB3A; RAB5B; RAB6A; RAB7A; RABAC1; RAC2; RADIL; RANGAP1; RAPSN.
MYOD1 controls expression of RARA; RASAL1; RASD2; RASGEF1A; RASGEF1B; RASGRF2; RASSF2; RBBP7; RBFOX1; RBM15B; RBM26; RBM3; RBM47; RBP5; RBPJ; RCAN2; REL; RELCH; REPS2; RETNLB; RFX1; RGS12; RGS3; RGS8; RHBDF2.
MYOD1 controls expression of RHOBTB1; RIMS2; RIN1; RIT2; RND1; RNF121; RNF128; RNF13; RNF19B; RNF213; RNF220; ROBO3; ROCK1; RORA; RPA3; RPAIN; RPL4; RPS18; RRAD; RRAGC; RSBN1; RTKN; RTL3; RTP1; RUFY1.
MYOD1 controls expression of RUNDC1; RUNX1; RUNX1T1; RUSC1-AS1; RXRG; RYK; S100A8; SAMD10; SCFD1; SCG2; SCN3B; SCN5A; SCN8A; SDHAF2; SEC31B; SELL; SELPLG; SEMA3F; SEMA4C; SERBP1; SERF2; SERPINB7; SEZ6; SFTPC; SGCG.
MYOD1 controls expression of SGIP1; SGMS1; SH3BGRL3; SH3BP1; SH3GLB2; SHANK1; SHANK2; SHCBP1L; SHISA4; SHOX2; SIM2; SIPA1; SIX6; SKA2; SKIDA1; SKIL; SKP1; SLC10A6; SLC12A5; SLC17A3; SLC22A17; SLC24A3; SLC25A10; SLC25A41; SLC25A5.
MYOD1 controls expression of SLC26A10P; SLC27A2; SLC29A4; SLC30A3; SLC37A1; SLC39A5; SLC43A3; SLC44A1; SLC44A2; SLC4A8; SLC5A3; SLC6A14; SLC6A7; SLC7A8; SLC8A3; SLC9A7; SLC9A9; SLCO4C1; SLIT2; SMAD3; SMARCA1; SMARCA5; SMPX; SMTNL2; SNPH.
MYOD1 controls expression of SNTB2; SOAT1; SOBP; SOHLH2; SORCS2; SOST; SOX12; SOX14; SOX15; SOX2; SOX5; SP6; SPAG9; SPATA8; SPATC1L; SPCS1; SPEG; SPG21; SPI1; SPINK5; SPINT2; SPOP; SPTAN1; SPTB; SQLE.
MYOD1 controls expression of SREBF2; SRPK1; SRPK2; SRRM3; SSH2; SSX2IP; ST3GAL5; STARD13; STARD5; STAT5A; STC2; STIM1; STK3; STMN1; STMN2; STRN3; STT3A; STX4; STX5; STXBP2; SULT2B1; SUPT16H; SURF4; SVIL; SYNE1.
MYOD1 controls expression of SYNGR1; SYNRG; SYT2; SYT4; SYT6; SYTL1; SYTL2; TAB2; TAC4; TACC1; TACR1; TAFAZZIN; TAGAP; TAOK1; TAPBPL; TAS1R1; TBCC; TBL1X; TBL1Y; TBPL1; TBR1; TCEAL7; TCF12; TCF7; TDRD5.
MYOD1 controls expression of TDRKH; TEAD2; TEC; TEF; TFAP2C; TFAP4; TFEB; TGIF1; TGIF2; TGM1; THBS3; THPO; TICAM1; TIGAR; TJAP1; TJP1; TLK2; TMBIM1; TMC3; TMEM109; TMEM150A; TMEM165; TMEM17; TMEM178A; TMEM184A.
MYOD1 controls expression of TMEM255A; TMEM35A; TMT1B; TMTC2; TNFRSF17; TNFRSF19; TNFRSF21; TNFSF13; TNKS2; TNMD; TNNC2; TNNI1; TNNI2; TNNT2; TOR1AIP1; TPCN1; TPM2; TPMT; TRAPPC13; TRERF1; TREX2; TRIB1; TRIM23; TRIM3; TRIM37.
MYOD1 controls expression of TRIM46; TRIR; TRIT1; TRPC4; TRPV1; TRPV3; TSC22D3; TSC22D4; TSEN54; TSPAN13; TSPAN33; TSPAN9; TTLL6; TTN; TUBA4A; TUBA4B; TUBB2B; TUBB4A; TUFT1; TUG1; TXLNG; TXNDC12; UBE2D3; UBE2E1; UBE2K.
MYOD1 controls expression of UBE2O; UBR3; UBTF; UBXN10; UBXN4; UNC119; UNC13B; UNC45B; USF1; USO1; USP15; USP2; USP3; USP49; USP54; VAMP1; VDR; VEGFA; VEGFB; VEZF1; VGF; VIS1; VKORC1L1; VPREB1; VPS13A.
MYOD1 controls expression of VPS52; VSX2; VWA5A; WBP1L; WBP2; WBP2NL; WDR20; WDR25; WDR47; WDR81; WDTC1; WFIKKN2; WIPI1; WNK2; WNT10A; WNT2B; WNT3; WNT6; WT1; WT1-AS; WWC1; WWC2-AS2; XIRP1; XPO1; XPO7.
MYOD1 controls expression of YARS1; YPEL1; YPEL4; YTHDF2; YWHAE; YWHAZ; ZACN; ZBTB16; ZBTB18; ZBTB25; ZC2HC1C; ZEB1; ZFHX3; ZFP91; ZFYVE9; ZIC4; ZMAT3; ZMIZ1; ZMYM2; ZMYM4; ZMYND8; ZNF205; ZNF367; ZNF385A; ZNF503.
MYOD1 controls expression of ZNF521; ZNF593; ZNF710; ZRANB1; ZSCAN25.
MYOD1 has its expression controlled by RUNX1.